Organism: Candida albicans SC5314
Source: Gene Ontology annotations
Aspect: biological process
Evidence codes: IMP mutant phenotype

Genes annotated directly (1):
- GCF1 (Gcf1p): acts upstream of or within, IMP PMID:19332824

GO term: DNA synthesis involved in mitochondrial DNA replication
Any DNA biosynthetic process that is involved in mitochondrial DNA replication.
Identifier: GO:0110166
Synonyms: DNA biosynthetic process involved in mitochondrial DNA replication
Parent terms: is a mitochondrial DNA metabolic process; is a DNA synthesis involved in DNA replication; part of mitochondrial DNA replication
